Gene set: MP_ABNORMAL_OUTER_HAIR_CELL_KINOCILIUM_LOCATION_OR_ORIENTATION
Species: Mus musculus
Database: MSigDB 2026.2.Mm, Mammalian Phenotype Ontology
Description: outer hair cell kinocilia are displaced from the normal position and/or do not orient in a typical pattern
Exact source: MP:0030961

Members (6):
- Pdzd7 (PDZ domain containing 7)
- Ptk7 (PTK7 protein tyrosine kinase 7)
- Ush1g (USH1 protein network component sans)
- Cdh23 (cadherin related 23 (otocadherin))
- Pcdh15 (protocadherin 15)
- Celsr1 (cadherin, EGF LAG seven-pass G-type receptor 1)
